Structure: ADER
Species: Caenorhabditis elegans
Database: Alliance of Genome Resources curated wild-type expression
Description: Anterior deirid, sensory neuron, dopaminergic
Identifier: WBbt:0004007
Parent terms: is a ADE; is a head neuron; is a embryonic cell

Genes expressed here (61):
- asic-1 (Degenerin-like protein asic-1): (Nematoda Life Stage, in situ reporter) PMID:36200489; (Nematoda Life Stage, in situ reporter) PMID:19037257
- atat-2 (Alpha-tubulin N-acetyltransferase 2): (Nematoda Life Stage, in situ reporter) PMID:21068373
- bas-1 (Aromatic-L-amino-acid decarboxylase): (Nematoda Life Stage, in situ reporter) PMID:15287963; (Nematoda Life Stage, in situ reporter) PMID:33378642
- cam-1 (Tyrosine-protein kinase receptor cam-1): (Nematoda Life Stage, in situ reporter) PMID:10556063
- cat-1 (Major facilitator superfamily (MFS) profile domain-containing protein): (Nematoda Life Stage, immunohistochemistry) PMID:9870940
- cat-2 (Biopterin-dependent aromatic amino acid hydroxylase family profile domain-containing protein;Tyrosine 3-monooxygenase): (Nematoda Life Stage, in situ reporter) PMID:12887685; (Nematoda Life Stage, in situ reporter) PMID:10572056
- ceh-100 (Homeobox domain-containing protein): (L4 larva Ce, expression assay) PMID:32814896
- ceh-20 (Homeobox protein ceh-20): (L4 larva Ce, expression assay) PMID:32814896; (Nematoda Life Stage, in situ reporter) PMID:23788625
- ceh-21 (Homeobox protein ceh-21): (L4 larva Ce, in situ reporter) PMID:32814896
- ceh-30 (Homeobox protein ceh-30): (L4 larva Ce, in situ reporter) PMID:32814896
- ceh-38 (Homeobox protein ceh-38;One cut domain family member): (L4 larva Ce, in situ reporter) PMID:32814896
- ceh-39 (Homeobox protein ceh-39): (L4 larva Ce, in situ reporter) PMID:32814896
- ceh-40 (Homeobox protein ceh-40): (Nematoda Life Stage, in situ reporter) PMID:23788625
- ceh-41 (Homeobox domain-containing protein): (L4 larva Ce, in situ reporter) PMID:32814896
- ceh-43 (Homeobox domain-containing protein;Homeobox protein ceh-43): (L4 larva Ce, in situ reporter) PMID:32814896
- ceh-44 (Homeobox protein cut-like ceh-44): (L4 larva Ce, expression assay) PMID:32814896
- ceh-48 (One cut domain family member): (L4 larva Ce, in situ reporter) PMID:32814896
- ceh-58 (Homeobox domain-containing protein): (L4 larva Ce, expression assay) PMID:32814896
- ceh-74 (Homeobox domain-containing protein): (L4 larva Ce, in situ reporter) PMID:32814896
- ceh-82 (Homeobox domain-containing protein): (L4 larva Ce, in situ reporter) PMID:32814896
- ceh-88 (Homeobox domain-containing protein): (L4 larva Ce, in situ reporter) PMID:32814896
- ceh-89 (Homeodomain-only protein): (L4 larva Ce, expression assay) PMID:32814896
- che-3 (Cytoplasmic dynein 2 heavy chain 1): (Nematoda Life Stage, in situ reporter) PMID:10790327
- che-7 (Innexin): (Nematoda Life Stage, in situ reporter) PMID:19621339
- daf-7 (Dauer larva development regulatory growth factor daf-7): (Nematoda Life Stage, RNA in situ) PMID:25303524
- dat-1 (Sodium-dependent dopamine transporter): (Nematoda Life Stage, in situ reporter) PMID:30240421; (Nematoda Life Stage, in situ reporter) PMID:11331185; 3 more
- dop-2 (Dopamine receptor 2): (Nematoda Life Stage, in situ reporter) PMID:12887685
- dyf-11 (TRAF3-interacting protein 1): (Nematoda Life Stage, in situ reporter) PMID:18245347
- efhc-1 (DM10 domain-containing protein): (Nematoda Life Stage, in situ reporter) PMID:30810526; (Nematoda Life Stage, expression assay) PMID:30810526
- egl-36 (Potassium voltage-gated channel protein egl-36): (Nematoda Life Stage, in situ reporter) PMID:9247271
- egl-43 (Zinc finger protein egl-43): (Nematoda Life Stage, immunohistochemistry) PMID:10049362
- exc-7 (RRM domain-containing protein): (newly molted young adult hermaphrodite Ce, expression assay) PMID:32550450
- exp-1 (Gamma-aminobutyric acid receptor exp-1): (Nematoda Life Stage, in situ reporter) PMID:14555952
- frpr-7 (G-protein coupled receptors family 1 profile domain-containing protein): (Nematoda Life Stage, in situ reporter) PMID:30392795
- gpa-14 (Guanine nucleotide-binding protein alpha-14 subunit): (Nematoda Life Stage, in situ reporter) PMID:10192394
- gpa-18 (G Protein, Alpha subunit): (Nematoda Life Stage, in situ reporter) PMID:33378642
- hlh-13 (Helix-loop-helix protein 13): (Nematoda Life Stage, in situ reporter) PMID:25340742; (all stages Ce, in situ reporter) PMID:19103192
- ida-1 (Receptor-type tyrosine-protein phosphatase-like ida-1): (Nematoda Life Stage, in situ reporter) PMID:11086294
- inx-7 (Innexin;Innexin-7): (Nematoda Life Stage, in situ reporter) PMID:19621339
- lin-41 (Protein lin-41): (Nematoda Life Stage, expression assay) PMID:35622497
- mapk-15 (Mitogen-activated protein kinase 15): (Nematoda Life Stage, in situ reporter) PMID:29301909; (Nematoda Life Stage, in situ reporter) PMID:28745435; 1 more
- mir-124 (ncRNA): (Nematoda Life Stage, in situ reporter) PMID:20176573
- ncr-1 (NPC intracellular cholesterol transporter 1 homolog 1): (Nematoda Life Stage, in situ reporter) PMID:15509773
- nlg-1 (Carboxylesterase type B domain-containing protein;Neuroligin-1): (Nematoda Life Stage, in situ reporter) PMID:30559302
- npr-6 (G-protein coupled receptors family 1 profile domain-containing protein): (Nematoda Life Stage, in situ reporter) PMID:30392795
- ocr-2 (Ion transport domain-containing protein): (Nematoda Life Stage, in situ reporter) PMID:33378642
- octr-1 (G-protein coupled receptors family 1 profile domain-containing protein): (Nematoda Life Stage, in situ reporter) PMID:18057198
- osm-6 (Intraflagellar transport protein 52 C-terminal domain-containing protein): (Nematoda Life Stage, in situ reporter) PMID:9475731
- pdf-1 (Pigment dispersing factor homolog pdf-1): (Nematoda Life Stage, in situ reporter) PMID:33378642; (Nematoda Life Stage, in situ reporter) PMID:19686386
- snf-3 (Sodium- and chloride-dependent betaine transporter): (Nematoda Life Stage, in situ reporter) PMID:24212673
- srb-16 (Serpentine receptor class beta-16): (Nematoda Life Stage, expression assay) PMID:28662030
- sri-18 (Serpentine Receptor, class T): (Nematoda Life Stage, in situ reporter) PMID:29293491
- sulp-2 (STAS domain-containing protein): (Nematoda Life Stage, in situ reporter) PMID:15814591
- tba-9 (Tubulin alpha chain): (Nematoda Life Stage, in situ reporter) PMID:20421600
- trp-4 (Ion transport domain-containing protein): (Nematoda Life Stage, in situ reporter) PMID:33378642
- tsp-17 (Tetraspanin-17): (Nematoda Life Stage, in situ reporter) PMID:25474638
- tyra-3 (G-protein coupled receptors family 1 profile domain-containing protein): (Nematoda Life Stage, in situ reporter) PMID:18057198
- unc-103 (Cyclic nucleotide-binding domain-containing protein;Potassium voltage-gated channel unc-103): (Nematoda Life Stage, in situ reporter) PMID:12684455
- unc-62 (Homeobox protein unc-62): (L4 larva Ce, in situ reporter) PMID:32814896
- unc-9 (Innexin;Innexin unc-9): (Nematoda Life Stage, in situ reporter) PMID:19621339
- zfh-2 (Zinc Finger and Homeobox;Zinc finger homeobox protein 4;Zinc finger protein): (L4 larva Ce, expression assay) PMID:32814896
